PD230126
Homo sapiens, Probes & Drugs

Targets (7):
- RORA (RAR related orphan receptor A): cellular pActivity 7.07
- NR1H2 (nuclear receptor subfamily 1 group H member 2): cellular pActivity 5.5
- NR1I2 (nuclear receptor subfamily 1 group I member 2): cellular pActivity 5.96
- NR1H3 (nuclear receptor subfamily 1 group H member 3): cellular pActivity 5.39
- NR1H4 (nuclear receptor subfamily 1 group H member 4): cellular pActivity 5.12
- RORC (RAR related orphan receptor C): biochemical pActivity 7.44; cellular pActivity 5.18
- RORB (RAR related orphan receptor B): cellular pActivity 5.27
